EIF2B4
Homo sapiens, Enrichr library BioPlex 2017

Set type: proteins that physically interact with the named protein or belong to its complex
Resource: http://bioplex.hms.harvard.edu/

Genes (18):
CA14 SIGLECL1 PACC1 STX12 EPHA1 GPR183 NECTIN4 P2RX4 VTI1B PNKD PTGER3 EIF2B2 CD4 EIF2B1 FZD10 OPN3 SYT1 GYPB
